# BIOCARTA_AGR_PATHWAY

Organism: Rattus norvegicus
Source: MSigDB C2, Enrichment Map gene sets
Note: members projected from human orthologs

Genes (31):
Acta1, Agrn, Arhgef6, Chrm1, Chrna1, Cttn, Dag1, Dvl1, Egfr, Git2, Itgb1, Jun, Lama2, Lama3, Lama4, Mapk1, Mapk3, Mapk8, Musk, Nrg1, Nrg2, Nrg3, Pak1, Pak2, Pak3,
Pak4, Pak5, Rac1, Rapsn, Sp1, Utrn
